Organism: Homo sapiens
Source: DisGeNET, all sources
Class: Sign or Symptom

Score 0.1 to 0.3 (1):
- RTP4 (receptor transporter protein 4)

Score below 0.1, mostly text-mined (18):
AHSG, GTF2H1, CXCL8, KCNQ1, LCN2, LEP, TNFRSF11B, BRD2, SPARC, SPP1, HSP90B1, SQSTM1, CH25H, KHDRBS1, NUP62, DCTN4, RETN, MIR155

Disease: Obesity, Metabolically Benign
UMLS: C4042861
